Organism: Bos taurus
Source: Gene Ontology annotations
Aspect: molecular function
Evidence codes: IEA electronic annotation; ISS sequence or structural similarity

Genes annotated directly (1):
- PTER (phosphotriesterase related): enables, ISS; IEA

GO term: N-acetyltaurine hydrolase activity
Catalysis of the reaction: N-acetyltaurine + H2O = acetate + taurine.
Identifier: GO:0141215
Parent terms: is a hydrolase activity, acting on ester bonds
